SUZ12 18692474 ChIP-Seq MESCs Mouse
Mus musculus, Enrichr library ChEA 2022

Study: PMID:18692474
Set type: target genes near binding peaks of a transcription factor in ChIP experiments
Resource: https://maayanlab.cloud/chea3/

Genes (1531):
Grp, Aard, Abca1, Abcb4, Abcg4, Abhd3, Abtb2, Ace, Ache, Ccr9, Acot12, Acvr1c, Acvrl1, Adam12, Adam23, Adam33, Adamts15, Adamts18, Adamts19, Adamts2, Adamts20, Adamts3, Adamts1, Adamts5, Adamts7, Adamts8,
Adarb1, Adarb2, Adcy1, Adcy5, Adcy7, Adcy8, Adcyap1r1, Add2, Adm, Adora1, Adora2a, Adora2b, Adra1a, Adra1b, Adra1d, Adra2a, Adra2b, Adra2c, Adrb1, Aebp1, Ajap1, Ak5, Alcam, Aldh1a2, Aldh1a3,
Alg11, Alk, Alox15, Alx3, Alx4, Amigo1, Amigo2, Amn, Ank1, Anks6, Antxr2, Ap1b1, Apba2, Apln, App, Aqp5, Ar, Areg, Arg2, Arhgap10, Arhgap6, Arhgef7, Arid5a, Arpp21, Arsb,
Arsi, Dok1, Arx, Ascl1, Ascl2, Bnc1, Astn2, Atf3, Atg9b, Atoh1, Atoh8, Atp10a, Atp11a, Atp12a, Atp2a3, Atp2b2, Atp6v1c2, Atp7b, Atp8b1, Atxn1, Avpr1a, B3galt5, B3gat1, B3gat2, B4galnt2,
Bace2, Bach2, Barhl1, Barx1, Barx2, Bcan, Bcl11a, Bcl11b, Bcl2, Bcl6b, Bdnf, Bfsp1, Bicc1, Bik, Bmi1, Bmp1, Bmp2, Bmp3, Bmp4, Bmp6, Bmp7, Bmp8a, Bmp8b, Bmper, Boc,
Boll, Brsk2, Bsx, C1ql1, C1ql2, C1ql3, C1ql4, C1qtnf4, Cables1, Cabp7, Cachd1, Cacna1c, Cacna1d, Cacna1e, Cacna1g, Cacna1i, Cacna2d1, Cacna2d3, Cacnb2, Cacnb3, Cacnb4, Cacng2, Cacng3, Cacng4, Cadm2,
Cadps, Cadps2, Calb1, Calcr, Caln1, Camk1d, Camk2b, Camk2d, Camk2n1, Camk4, Camkk1, Camkk2, Capn2, Cartpt, Casr, Cav1, Cbln1, Cbln2, Cbln4, Cbx4, Cbx8, Ccar1, Ccbe1, Ccdc3, Cckbr,
Ccnd2, Cd109, Cd14, Cd302, Cd70, Cd83, Cdc42ep3, Cdh11, Cdh13, Cdh2, Cdh22, Cdh4, Cdh6, Cdh8, Cdk5r2, Cdkn1c, Cdkn2a, Cdkn2c, Cdx1, Cdx2, Cdx4, Cebpa, Cfap263, Cgnl1, Ch25h,
Chdh, Chga, Chgb, Chn2, Chrd, Chrdl2, Chrm3, Chrna3, Chrna4, Chrna5, Chst11, Chst2, Chst5, Chst8, Chst9, Chsy1, Cidea, Cilp2, Cited1, Cited4, Cldn23, Cldn5, Clgn, Clic6, Clstn2,
Clu, Cmtm8, Cnih3, Cnnm1, Cnnm2, Cnr1, Cntn4, Cntnap1, Cobll1, Coch, Col12a1, Col13a1, Col14a1, Col15a1, Col19a1, Col25a1, Col27a1, Col2a1, Col4a1, Col4a2, Colec12, Commd3, Comp, Corin, Coro2a,
Cox15, Cpeb1, Cplx1, Cplx2, Cpne2, Cpne4, Cpne5, Cpne7, Crabp1, Creb5, Creg2, Crhbp, Crhr1, Crhr2, Crlf1, Crmp1, Crtc3, Cry1, Cryba2, Crym, Csf1, Csmd1, Cspg5, Ctnnd2, Cttnbp2,
Cuedc1, Cutc, Cx3cl1, Cxcl12, Cxcl14, Cxcl16, Cxcr4, Cxxc4, Cygb, Cyp1b1, Cyp24a1, Cyp26a1, Dab1, Dach1, Dazap1, Dbndd2, Dbx1, Dbx2, Dcdc2a, Ddah1, Des, Dgkg, Dgki, Dio3, Diras2,
Disc1, Dkk1, Dkk2, Dlgap1, Dlgap2, Dlk1, Dll1, Dll4, Dlx1, Dlx2, Dlx3, Dlx4, Dlx5, Dlx6, Dmbx1, Dmrt1, Dmrt2, Dmrt3, Dmrta1, Dmrta2, Dnaja4, Dnajc6, Doc2b, Dock3, Dock8,
Dok5, Dok6, Dpf3, Dpp10, Dpp4, Dpp6, Dpysl4, Dpysl5, Drd2, Drd4, Drd5, Dscam, Dscaml1, Dtna, Dtx1, Duox2, Duoxa1, Duoxa2, Dusp2, Dusp26, Dusp8, Dysf, Ebf1, Ebf2, Ebf4,
Ecel1, Edaradd, Edil3, Edn1, Edn3, Ednrb, Eef1a2, Eef1d, Eef2k, Efemp1, Efhd1, Efna3, Efna5, Efnb2, Egflam, Egfr, Egr2, Egr3, Egr4, Eid1, Elmod1, Elovl4, Emilin2, Emilin3, Emx1,
Emx2, En1, En2, Enpp1, Eomes, Epas1, Hlf, Nbl1, Epha10, Epha3, Epha4, Epha5, Epha6, Epha8, Ephb1, Epor, Erbb2, Erbb4, Esr2, Esx1, Evx1, Evx2, Extl1, Eya1, Eya4, F2r,
Farp1, Fat4, Fbn1, Fbn2, Fbp1, Fbxl7, Fbxo32, Fev, Fezf2, Fgd6, Fgf12, Fgf13, Fgf14, Fgf16, Fgf18, Fgf2, Fgf20, Fgf3, Fgf5, Fgf8, Fgf9, Fgfr3, Fhl2, Fibcd1, Fjx1,
Fli1, Flnc, Flrt2, Flt1, Flt3, Flt4, Fosl1, Foxa1, Foxa2, Foxb1, Foxb2, Foxc1, Foxc2, Foxd1, Foxd2, Foxd3, Foxd4, Foxe1, Foxe3, Foxf2, Foxg1, Foxi2, Foxl1, Foxl2, Foxp2,
Foxq1, Fras1, Frat1, Frmd3, Frmd4a, Frmd4b, Frzb, Fsd1l, Fst, Fstl4, Fut4, Fxyd7, Fzd1, Fzd10, Fzd2, Fzd3, Fzd4, Fzd6, Gab1, Gabbr2, Gabra1, Gabra2, Gabra4, Gabra5, Gabrd,
Gabrg3, Gad1, Gad2, Gadd45g, Galnt14, Galnt3, Galr1, Gas6, Gata2, Gata3, Gata4, Gata5, Gata6, Gatm, Gbx1, Gbx2, Gcgr, Gdf10, Gdf6, Gdf7, Gdnf, Gdpd1, Gdpd5, Gem, Gfi1,
Gfpt1, Gfra1, Gfra2, Gfra3, Gfra4, Ghsr, Gipc3, Gja3, Gjb2, Gjb6, Gjd2, Gkap1, Gldn, Glis1, Glis3, Glra1, Glrb, Gna14, Gnai1, Gnal, Gnas, Gng4, Gp1bb, Gp5, Gpc5,
Gpc6, Gpm6b, Gpr101, Gpr12, Gpr150, Gpr156, Gpr176, Gpr26, Gpr37, Gpr50, Gpr83, Gpr88, Gprc5c, Gramd1b, Grb10, Grb14, Grem1, Grhl2, Gria2, Gria3, Grid1, Grid2, Grid2ip, Grik1, Grik2,
Grik3, Grik4, Grin1, Grin2a, Grin2b, Grin2c, Grip1, Grm1, Grm3, Grm5, Grm6, Grm7, Grm8, Gsc, Gsn, Ngb, Hand1, Hand2, Hapln4, Has1, Has3, Hcn4, Hcrtr1, Hcrtr2, Hecw1,
Hecw2, Helt, Hes2, Hes5, Hes7, Heyl, Hhat, Hhip, Hic1, Hipk2, Hivep2, Hivep3, Hmga2, Hmgn3, Hmx1, Hmx2, Hmx3, Cpd, Homer2, Hoxa1, Hoxa10, Hoxa11, Hoxa13, Hoxa2, Hoxa3, Hoxa4,
Hoxa5, Hoxa6, Hoxa7, Hoxa9, Hoxb1, Hoxb13, Hoxb2, Hoxb3, Hoxb4, Hoxb5, Hoxb6, Hoxb7, Hoxb8, Hoxb9, Hoxc10, Hoxc11, Hoxc12, Hoxc13, Hoxc4, Hoxc5, Hoxc6, Hoxc8, Hoxc9, Hoxd1, Hoxd10,
Hoxd11, Hoxd12, Hoxd13, Hoxd3, Hoxd8, Hoxd9, Hpgd, Hpse, Hr, Hrk, Hs3st1, Hs3st2, Hs3st3a1, Hs3st3b1, Hs3st5, Hs3st6, Hs6st2, Hs6st3, Hsd17b1, Hsf4, Hspa2, Htr1a, Htr1b, Htr1d, Htr1f,
Htr2c, Htr6, Htr7, Htra1, Htra3, Htra4, Hunk, Id1, Id4, Ier5, Igf2, Igf2r, Igfbp4, Igfbp5, Igfbp6, Igfbpl1, Igsf21, Ihh, Ikzf3, Il10ra, Il15ra, Il17rb, Il20ra, Inhbb, Insm1,
Insm2, Insrr, Iqsec3, Irf2, Irf4, Irf5, Irf8, Irs1, Irs4, Irx1, Irx2, Irx3, Irx4, Irx5, Irx6, Isl1, Isl2, Islr2, Itga1, Itga11, Itga7, Itga8, Itgb4, Itpka, Itpkb,
Itpr2, Jam2, Jam3, Jazf1, Jph1, Jun, Kazald1, Kcna1, Kcna2, Kcna3, Kcna6, Kcnc1, Kcnc2, Kcnc4, Kcnd2, Kcnd3, Kcne3, Kcnf1, Kcng3, Kcnh3, Kcnh5, Kcnh7, Kcnip1, Kcnj3, Kcnj4,
Kcnj6, Kcnj8, Kcnk12, Kcnk13, Kcnk15, Kcnk2, Kcnk3, Kcnk4, Kcnk9, Kcnma1, Kcnmb4, Kcnn1, Kcnq4, Kcnq5, Kcns1, Kcns3, Kcnt1, Kcnv1, Kctd1, Kctd8, Kdr, Kif1a, Kif26a, Kirrel3, Kl,
Klhdc8a, Klhl1, Klhl14, Mafa, Ksr1, Ky, Lad1, Lama4, Lancl3, Larp6, Lats2, Lbh, Lbx1, Lbx2, Lef1, Lemd1, Lepr, Lfng, Lgals3, Lgi3, Lgr5, Lhfpl2, Lhfpl3, Lhx1, Lhx2,
Lhx3, Lhx4, Lhx5, Lhx6, Lhx8, Lhx9, Lin7a, Lipg, Tbx1, Lmo1, Lmo2, Lmx1a, Lmx1b, Lonrf3, Lox, Loxl4, Lpl, Lrat, Lrba, Lrfn2, Lrfn5, Lrp1b, Lrp2, Lrrc7, Lrrc8c,
Lrrk1, Lrrk2, Lrrn2, Lrrtm1, Lrrtm3, Ltbp2, Ltk, Luzp2, Ly6h, Lyn, Lypd1, Lyzl4, Mab21l1, Mab21l2, Maf, Mafb, Mal, Map3k5, Map6d1, Mapk8ip2, Mapre2, Ebf3, Mapt, Mast1, Matn4,
Mcc, Mctp1, Mdfi, Mdga1, Mef2c, Megf11, Meis1, Meox2, Mesp1, Mesp2, Metrnl, Mfap3l, Mfhas1, Mgll, Mid2, Mixl1, Mkx, Mlf1, Mllt3, Mmp15, Mmp16, Mmp17, Mmp28, Mn1, Moxd1,
Mpped1, Mras, Mrc2, Msc, Msx1, Msx2, Mtss1, Myrip, Nab1, Nags, Nat8l, Nav1, Ndn, Ndrg4, Nebl, Nefh, Nefl, Negr1, Nell1, Nell2, Nes, Neto1, Neurod2, Neurog1, Neurog2,
Neurog3, Nfasc, Nfatc1, Nfatc2, Nfe2l3, Nfia, Nfib, Nfil3, Nfix, Ngef, Ngfr, Nhlh2, Nkd1, Nkd2, Nkx1-2, Nkx2-2, Nkx2-3, Nkx2-4, Nkx2-5, Nkx6-1, Nkx6-2, Nlgn1, Nlrp6, Nnat, Nog,
Nol3, Nol4, Nos1, Npas1, Npas2, Npas3, Npas4, Npffr2, Nphs2, Npnt, Nppc, Npr1, Npr2, Npr3, Nptx1, Nptx2, Nptxr, Npy, Npy1r, Npy5r, Nr2e1, Nr2f1, Nr2f2, Nr4a2, Nr4a3, Tec,
Nr5a1, Nrcam, Nrg3, Nrip3, Nrn1, Nrp1, Nrp2, Nrxn2, Nsg1, Nt5c1a, Nt5e, Ntf3, Ntn1, Ntn4, Ntng1, Ntrk2, Ntrk3, Ntsr1, Ntsr2, Nxph1, Nxph2, Nxph4, Oaf, Ocln, Olfm2,
Olig1, Olig2, Olig3, Onecut1, Onecut2, Onecut3, Opcml, Oprd1, Id3, Osbp2, Osbpl6, Osmr, Osr1, Osr2, Otop1, Otp, Otx1, Otx2, Ovol1, Oxt, Oxtr, P2rx5, P2ry1, P2ry2, Pacsin1,
Pacsin3, Pam, Papolb, Pag1, Pappa, Paqr9, Pard3b, Parp12, Parp8, Parva, Pax1, Pax2, Pax3, Pax5, Pax6, Pax7, Pax8, Pax9, Pbx3, Pcdh1, Pcdh10, Pcdh11x, Pcdh17, Pcdh18, Pcdh7, Pcdh8,
Pcdha11, Pcdha12, Pcdha3, Pcdha5, Pcdhac1, Pcdhac2, Pcdhga10, Pcdhga11, Pcdhga12, Pcdhga3, Pcdhga4, Pcdhga5, Pcdhga7, Pcdhga8, Pcdhga9, Pcdhgb1, Pcdhgb4, Pcdhgb5, Pcdhgb6, Pcdhgb7, Pcgf5, Pcsk1, Pcsk2, Pcsk9, Pde10a,
Pde3a, Pde3b, Pde4a, Pde4dip, Pde8a, Pde8b, Pdgfra, Pdlim2, Pdzrn3, Peli2, Pex2, Pfdn4, Pfkfb3, Pgr, Phactr3, Phf19, Phlda2, Phldb2, Phospho1, Phox2b, Pigz, Pik3ap1, Pitpnm3, Pitx1, Pitx2,
Pitx3, Pkdrej, Pkib, Pknox2, Pkp1, Plagl1, Plcg2, Plcl2, Plcxd3, Pld5, Plek2, Plekhg6, Plekhh2, Plekho1, Pllp, Plxna2, Plxna4, Plxnc1, Plxnd1, Podn, Podxl, Pogk, Rbp4, Pon2, Popdc1,
Popdc3, Pou3f1, Pou3f2, Pou3f3, Pou3f4, Pou4f1, Pou4f2, Pou4f3, Pou6f1, Ppfia2, Ppl, Ppm1e, Ppm1h, Ppm1l, Ppp1r14c, Ppp1r16b, Ppp1r1b, Ppp1r3d, Ppp2r2b, Ppp2r2c, Ppp3cc, Prdm13, Prdm14, Prdm16, Prdm6,
Prdm8, Prickle1, Prickle2, Prkag2, Prkar1b, Prkar2a, Prkca, Prkce, Prkch, Prkcq, Prkg1, Prkg2, Rax, Prlhr, Prm1, Prmt8, Prok2, Prokr2, Prom1, Prom2, Prox1, Prr16, Prrx1, Prss12, Prss23,
Prtg, Psd, Psd2, Psmb9, Ptf1a, Ptgdr, Ptger2, Ptger3, Ptger4, Ptgs2, Pthlh, Ptp4a3, Ptpn13, Ptpn5, Ptpre, Ptprm, Ptpro, Ptprt, Ptpru, Ptprz1, Ptx3, Pygo1, Rab20, Rab31, Rab32,
Rab3b, Rab6b, Ramp2, Rarb, Rasd1, Rasef, Rasgef1c, Rasgrf1, Rasgrf2, Rasgrp1, Rasl11a, Rassf2, Rassf5, Rbm24, Rbm43, Reep1, Reln, Rem1, Rerg, Ret, Rftn1, Rfx4, Rgl1, Rgl3, Rgma,
Rgs10, Rgs20, Rgs6, Rgs7, Rgs7bp, Rhbdl3, Rhcg, Rhobtb1, Rhoj, Rin3, Cck, Ripk3, Ripk4, Rnf130, Rnf150, Rnf152, Robo2, Ror1, Ror2, Rora, Rorb, Rprm, Rprml, Rrad, Rreb1, Rspo1, Rspo2,
Rspo3, Rspo4, Rtkn, Rtn1, Rtn4rl1, Rtn4rl2, Rufy4, Runx1, Runx2, Rxfp3, Rxrg, Ryr2, Sall2, Sall3, Samd14, Satb1, Satb2, Scara3, Scarf2, Scg3, Scn4b, Scn5a, Scnn1g, Scrt1, Scube2,
Sdk2, Sema3c, Sema3d, Sema3f, Sema5b, Sema6a, Sema6d, Sema7a, Serinc2, Sertad4, Sez6, Sez6l, Sfmbt1, Sfmbt2, Sfrp1, Sfrp5, Sp5, Sfxn1, Sgcd, Sgcz, Sgk3, Sgpp1, Sgpp2, Sh2b2, Shc3,
She, Shh, Shox2, Siah2, Sidt1, Sim1, Sim2, Six1, Six2, Six3, Six6, Slc10a4, Slc12a5, Slc13a5, Slc16a12, Slc16a14, Slc16a9, Slc17a6, Slc18a2, Slc18a3, Slc1a1, Slc1a2, Slc22a3, Slc24a2, Slc24a3,
Slc24a4, Gda, Slc25a21, Slc26a4, Slc2a13, Slc30a10, Slc30a2, Slc30a3, Slc30a4, Slc32a1, Slc34a2, Slc35d3, Slc35f1, Slc35f4, Slc41a2, Slc44a5, Slc4a2, Slc4a4, Slc5a1, Slc5a5, Slc6a1, Slc6a17, Slc6a2, Slc6a4, Slc6a5,
Slc7a10, Slc7a2, Slc7a8, Slc8a3, Slc9a2, Slc9a3, Slco2a1, Slco3a1, Slco5a1, Slit1, Slit2, Slit3, Slitrk1, Slitrk3, Slitrk5, Smad6, Smarca2, Smarcd3, Smoc2, Smpd3, Snai2, Snap91, Sncaip, Sncb, Snph,
Sntb1, Sntg1, Snx22, Sod3, Sorcs3, Sox1, Sox11, Sox13, Sox17, Sox18, Sox21, Sox3, Sox4, Sox6, Sox7, Sox8, Sox9, Sp8, Sp9, Specc1, Sphk1, Spock1, Spock2, Spock3, Spon1,
Spsb4, Srd5a2, Srms, Srp9, Sstr1, Sstr2, Sstr4, St3gal1, St3gal6, St6gal2, St6galnac5, St7, St8sia1, St8sia2, St8sia3, St8sia4, St8sia5, St8sia6, Stac, Stac2, Stc2, Stk32c, Stk39, Stox2, Stxbp6,
Susd3, Sv2b, Svep1, Syn2, Syne2, Synj2, Sypl2, Syt10, Syt12, Syt2, Syt6, Tac1, Tacc1, Tacr1, Tacstd2, Tal1, Tap1, Tbc1d1, Tbc1d9, Tbr1, Tbx15, Tbx18, Tbx2, Tbx20, Tbx21,
Tbx3, Tbx4, Tbx5, Tbxas1, Tcf21, Tdrd6, Tesc, Tgfa, Tgfb1, Tgfb2, Tgfbi, Tgfbr1, Tgfbr2, Tgfbr3, Thpo, Thrb, Tiam2, Ticam2, Tigd5, Tll1, Tll2, Tlx1, Tlx2, Tlx3, Tmeff2,
Tmem132d, Tmem132e, Tmem158, Tmod1, Tmod2, Tmprss2, Tmtc1, Tnfaip2, Tnfaip8l3, Tnfrsf11a, Tnfrsf19, Tnfrsf21, Tnfrsf8, Tnxb, Tox, Tox3, Tpm1, Trhde, Trib2, Trim2, Trim36, Trim47, Trim62, Trpc1, Trpc3,
Trpc4, Trpc6, Trpv4, Tshr, Tspan11, Tspan12, Tspan18, Tspan2, Tub, Twist1, Twist2, Ube2j1, Ucn, Uhrf2, Unc13b, Unc5a, Unc5b, Unc5c, Unc5d, Uncx, Ust, Vamp5, Vash1, Vav1, Vav3,
Vax1, Vax2, Vezt, Vgf, Vgll2, Vipr1, Vipr2, Vldlr, Vsx1, Vwa2, Vwc2, Wnk4, Wnt1, Wnt10a, Wnt10b, Wnt11, Wnt16, Wnt2, Wnt2b, Wnt3, Wnt3a, Wnt4, Wnt5a, Wnt5b, Wnt6,
Wnt7a, Wnt7b, Wnt9a, Wnt9b, Wt1, Xkr4, Zar1, Zbtb16, Zbtb7b, Zbtb7c, Zc3hav1, Zdhhc14, Zdhhc22, Zfhx4, Zfpm1, Zfpm2, Zfyve28, Zhx1, Zhx2, Zic1, Zic2, Zic4, Zmynd15, Znrf4
